Long Tibia (MP:0004357)
Mus musculus, Enrichr library KOMP2 Mouse Phenotypes 2022

Set type: genes associated with a phenotype
Resource: https://www.mousephenotype.org/

Genes (36):
- Ascc3 (activating signal cointegrator 1 complex subunit 3)
- Atad2b (ATPase family, AAA domain containing 2B)
- Atp8b1 (ATPase, class I, type 8B, member 1)
- Baiap2l1 (BAI1-associated protein 2-like 1)
- Cst6 (cystatin E/M)
- Drg2 (developmentally regulated GTP binding protein 2)
- Ergic2 (ERGIC and golgi 2)
- Gp6 (glycoprotein 6 platelet)
- Hhipl1 (hedgehog interacting protein-like 1)
- Hyls1 (HYLS1, centriolar and ciliogenesis associated)
- Ifitm1 (interferon induced transmembrane protein 1)
- Klk5 (kallikrein related-peptidase 5)
- Limk2 (LIM domain kinase 2)
- Lingo2 (leucine rich repeat and Ig domain containing 2)
- Micu1 (mitochondrial calcium uptake 1)
- Mindy1 (MINDY lysine 48 deubiquitinase 1)
- Mpzl2 (myelin protein zero-like 2)
- Ncor2 (nuclear receptor co-repressor 2)
- P2ry14 (purinergic receptor P2Y, G-protein coupled, 14)
- Pank3 (pantothenate kinase 3)
- Pde3b (phosphodiesterase 3B, cGMP-inhibited)
- Pdgfc (platelet-derived growth factor, C polypeptide)
- Rccd1 (RCC1 domain containing 1)
- Scarf2 (scavenger receptor class F, member 2)
- Rft1 (RFT1 homolog)
- Slc7a2 (solute carrier family 7 (cationic amino acid transporter, y+ system), member 2)
- Sox13 (SRY (sex determining region Y)-box 13)
- Spn (sialophorin)
- St6gal2 (beta galactoside alpha 2,6 sialyltransferase 2)
- Taf2 (TATA-box binding protein associated factor 2)
- Tmem237 (transmembrane protein 237)
- Tnni1 (troponin I, skeletal, slow 1)
- Tyk2 (tyrosine kinase 2)
- Wdr4 (WD repeat domain 4)
- Wdsub1 (WD repeat, SAM and U-box domain containing 1)
- Zhx3 (zinc fingers and homeoboxes 3)
